Set: Immune response to smallpox vaccine (IL-6)
Species: Homo sapiens
Database: Harmonizome dataset GWAS Catalog SNP-Phenotype Associations
Link: https://www.ebi.ac.uk/gwas/search?query=Immune response to smallpox vaccine (IL-6)
Set type: phenotype
Association: gene-phenotype associations by manual GWAS curation
Measurement: genetic association by data aggregation from genome-wide association and other genetic association studies

Genes (24):
MKX, MEX3C, ZHX2, PDE4D, PRKCQ, SPIRE1, LINC00486, KIF6, GREM2, BLK, GOLGA3, CSMD1, CYP2C8, TENM2, RUNX1, RASAL2, UNC13C, ABHD17C, IL5RA, LINC00608, ZNF732, CACNA2D3, RAB10, BCR
